phosphocholine phosphatase activity
Canis lupus familiaris, Gene Ontology annotations

Catalysis of the reaction: phosphocholine + H2O = choline + phosphate.

Identifier: GO:0052731
Parent terms: is a phosphatase activity
Aspect: molecular function
Evidence codes: IEA electronic annotation

Genes annotated directly (1):
- ALPL (alkaline phosphatase, biomineralization associated): enables, IEA
